GO term: renal sodium ion transport
Species: Gallus gallus
Database: Gene Ontology annotations
Description: The directed movement of sodium ions (Na+) by the renal system.
Identifier: GO:0003096
Parent terms: is a renal system process; is a sodium ion transport
Child terms with annotated genes: renal sodium ion absorption (6)
Aspect: biological process
Evidence codes: IEA electronic annotation

Genes annotated directly (1):
- WNK4 (WNK lysine deficient protein kinase 4): involved in, IEA

Further genes annotated to more specific terms (5):
KCNQ1 KLHL3 SLC12A3 STK39 EDNRB
